Organism: Mus musculus
Source: TFLink, small-scale evidence

Targets (4):
- Id4 (inhibitor of DNA binding 4): inferred by curator [TRRUST]; PMID 18456662, 29087512
- Egr2 (early growth response 2): inferred by curator [TRRUST]; PMID 29087512, 22842221
- Id2 (inhibitor of DNA binding 2): inferred by curator [TRRUST]; PMID 18456662, 29087512
- Tnfsf10 (tumor necrosis factor (ligand) superfamily, member 10): inferred by curator [TRRUST]; PMID 29087512, 22128144

Transcription factor: Nab2 (Ngfi-A binding protein 2)
